LYSMD2 (Homo sapiens): relations recorded in curated interaction databases

LYSMD2 interacts with AAR2 (BioGRID) [PMID 28515276]; BTBD8 (IntAct/BioGRID) [PMID 26496610]; CEP19 (IntAct/BioGRID) [PMID 32296183]; DUSP4 (IntAct/BioGRID) [PMID 32296183]; EFTUD2 (BioGRID) [PMID 28515276]; HIF1A (IntAct/BioGRID) [PMID 26496610]; JAK3 (IntAct/BioGRID) [PMID 26496610]; KBTBD7 (IntAct/BioGRID) [PMID 26496610]; LCN9 (IntAct/BioGRID) [PMID 32296183]; MZT1 (IntAct/BioGRID) [PMID 26496610]; PIH1D1 (BioGRID) [PMID 28515276]; PRKCD (IntAct/BioGRID) [PMID 26496610]; SLAIN2 (IntAct/BioGRID) [PMID 26496610]; TWNK (IntAct/BioGRID) [PMID 26496610].